Organism: Rattus norvegicus
Source: miEAA, miRWalk GO mature

microRNAs (2):
rno-miR-27b-3p, rno-miR-27a-3p

microRNA set: GO0019048 virus host interaction
